Curated gene-disease associations, DisGeNET
Organism: Homo sapiens
Each line gives the genes, then the name.

ITPKC, GJA1, MICA -> Coronary Aneurysm
NOS3, PON1, ARHGAP9 -> Coronary Artery Vasospasm
ITGB3, PLAT -> Coronary Thrombosis
GCLC -> Coronary Vessel Anomalies
DCC, SIN3A -> Corpus Callosum Malformation
DDX3X -> Corpus Callosum, Agenesis of, with Facial Anomalies and Robin Sequence
IGBP1 -> Corpus Callosum, Agenesis of, with Mental Retardation, Ocular Coloboma, and Micrognathia
SLC12A6 -> Corpus callosum agenesis neuronopathy
COL1A1 -> Cortical Congenital Hyperostosis
CNTNAP2 -> Cortical dysplasia with focal epilepsy syndrome
ASTN1 -> Cortical malformations
LIM2 -> Cortical pulverulent cataract
SERPINA6 -> Corticosteroid-Binding Globulin Deficiency
CYP11B2 -> Corticosterone Methyl Oxidase Type I Deficiency
CYP11B2 -> Corticosterone Methyl Oxidase Type II Deficiency
SIL1 -> Corticostriatal-Spinal Degeneration
HSD11B1, H6PD -> Cortisone reductase deficiency
SOST -> Craniodiaphyseal dysplasia
FGFR2 -> Craniofacial Dysostosis
PAX3 -> Craniofacial deafness hand syndrome
FGFR2, FGFR1, ERF -> Craniofacial dysostosis type 1
MASP1, COLEC11, COLEC10 -> Craniofacial ulnar renal syndrome
EFNB1, PJA1 -> Craniofrontonasal dysplasia
SEC23A -> Craniolenticulosutural Dysplasia
GJA1 -> Craniometaphyseal dysplasia, autosomal recessive type
CTNNB1, BRAF -> Craniopharyngioma
BRAF, CTNNB1 -> Craniopharyngioma, Child
AR, LEP, TAC1 -> Craving for alcohol
SLC6A8 -> Creatine deficiency, X-linked
CAV3 -> Creatine phosphokinase serum increased
PRNP -> Creutzfeldt-Jakob Disease, Heidenhain Variant
PRNP -> Creutzfeldt-Jakob Disease, Sporadic
CTNND2, TERT, SEMA5A -> Cri-du-Chat Syndrome
UGT1A1 -> Crigler Najjar syndrome, type 1
UGT1A1 -> Crigler Najjar syndrome, type 2
CRLF1, CLCF1, KLHL7 -> Crisponi syndrome
STK11 -> Cronkhite-Canada Syndrome
SLC2A1 -> Cryohydrocytosis, Stomatin-Deficient, with Mental Retardation, Seizures, Cataracts, and Massive Hepatosplenomegaly
SCN3A -> Cryptogenic Partial Complex Epilepsy
PLA2G4A -> Cryptogenic multifocal ulcerous stenosing enteritis
